Organism: Homo sapiens
Source: Harmonizome dataset Klijn et al., Nat. Biotechnol., 2015 Cell Line Gene Expression Profiles
Set type: cell line
Association: gene-cell line associations by differential expression of gene across cell lines
Measurement: gene expression by RNA-seq

High expression (1046):
PRKAB1, URB1-DT, MED11, RNFT2, ELP3, ANAPC7, CSGALNACT1, ZCRB1, OAS1, VPS29, OCIAD1, DTD2, YBEY, PDLIM5, PDE4D, CFAP36, MRAP, CHEK2, CZIB, CABYR, OSGIN2, LINC00339, C5orf24, SRR, EID3,
LRRC37A6P, CNFN, LPGAT1, CNPY2, SEC61A2, ENO3, DRC10, HSPA2, ZNF232, PRKAG1, MAPKAPK5-AS1, HEATR5A, CCDC25, LINC00294, CHP1, ARRDC2, CYB5D2, RNASEK, IFNGR2, SLC25A35, AMDHD1, ANKRD13C-DT, BCO2, RNASEK-C17orf49, NEK2,
PON2, MYL6, PARK7, ASCC1, SMIM11, LOC100507564, AAAS, SURF1, CFAP53, AKAP5, PTGES3, GEMIN6, EMC9, SLC26A10P, CASP9, MMACHC, PFDN5, CARD14, FAABTP, RANGRF, MED18, ATP5MC2, PSMB6, RCCD1, TMEM50B,
GLA, NEIL3, HINT1, KRT80, PRDX1, DLGAP1-AS1, SOCS6, NR4A1, SOD1, IL10RB, IL20RB, TAF7, ZNF271P, CLU, TIMELESS, FBXO27, PBK, HAUS4, ZBTB1, ZFAND5, COQ10A, ADH5, INTS10, RNF19B, PIGF,
TRIAP1, SIK1, PCDHB13, LOC100506870, SLC22A5, CLTRN, FUCA2, COPZ1, LRP11, EFCAB11, UGDH, NUP107, RAET1G, MGST3, NUDT2, MBTPS2, MAP3K12, PTP4A1, ATRAID, IBTK, CPS1, RPL17-C18orf32, SPAG7, PECR, TMEM205,
SLC35E3, GPN3, URB1, HSCB, TXNL1, RIMKLB, COX14, AKAP10, PTGR2, MRPS15, MDP1, PROCR, IER3IP1, SMAD2, ID3, ZSCAN31, XTBD1, GSEC, DNAJC27-AS1, ATP6V1E2, CBR1, MYG1, CERS5, SLC66A3, CHAF1B,
PGRMC2, TCTN1, CRYZL1, ATP2A2, VPS33B, SNORC, SPATA32, GGH, TTC16, THAP10, RAB27B, ZNF32, EXOSC10, LYPLAL1, TGIF1, ZNF75A, TMEM267, DDX59, BLOC1S1, IL15, TNNT1, TMEM147, DCTN2, LOC100128077, PDXK,
ERP29, FKBP3, PITPNA-AS1, ITGB1BP1, BLOC1S1-RDH5, TXNDC15, DONSON, CDKN3, NBDY, RPL41, FBXO15, ADGRG2, IFI6, ZNF274, LOC100507487, TXN, PTTG1, PAFAH2, TBC1D32, PSMC6, TROAP, NUP50-DT, BCDIN3D, ATF1, PTP4A2,
ZNF585B, MIGA1, LINC00963, PAQR5, NFU1, PSMB7, YIPF6, CENPS-CORT, SWI5, NR2C2AP, ECT2, FKTN, H1-2, TM2D3, JKAMP, ZFYVE19, CRYZ, NIT2, ESCO2, PIR-FIGF, FLVCR1-DT, DENND5B, PPCS, TMBIM4, TRMT1L,
ALDH9A1, ITGB3BP, PIR, DPH5, IFT81, ZNF226, MRPS11, LOC100507217, MTUS1, MAP3K8, DCTN6, MORN2, ITPR1, FLVCR2, OIP5, BTG3, RAB21, VDAC3, SCARA3, ALDH3A2, PSMA5, GSR, KLHL2, SLC30A1, SPA17,
TBCE, DAZAP2, WFDC21P, SPDL1, RPL17, EFNA1, HMMR, EXOSC2, OLMALINC, TMEM53, CENPS, GDPGP1, PCDHB14, TMEM256, PLEKHA8P1, UXT, POFUT3, IFT74, DERL2, TLE6, SHBG, FOXC1, FAAP24, MTREX, VCF2,
EEF1AKMT3, TAF1B, DLGAP1-AS2, HFE, PPHLN1, PRIM1, RTBDN, ARHGAP5-AS1, RDH11, ZBTB25, TIGD7, TMEM50A, PPTC7, MRPS28, LAPTM4A, NUDT5, CENPA, CCND3, KIAA0319, TBC1D15, PRDX4, GATC, C5orf15, LRP8, MRPL33,
LOC124685, OMA1, MIR3917, RHOV, BCDIN3D-AS1, TTC39C, C18orf32, ATP5PD, LIAT1, RPL36AL, GABARAPL1, SLC16A13, ATXN2, ZNF155, TCP11L1, IFT25, FANCI, CCT2, B4GALNT1, MAPK1IP1L, CHML, ZNF230, PIGV, PSTK, LEPROT,
SH2D4A, CLVS1, HCCS, NQO2, FPGT, ECI1, TM2D1, TPD52, CPM, NUDCD2, BABAM1, LAS1L, RAB9A, MRPL24, SPOCK1, NPR1, GTF2E2, NDUFB1, SRXN1, CFAP418, LOC100133286, IFNAR1, VTN, ITGAE, ACYP1,
LOC90784, CFAP298, PSMA6, MIF4GD, PCYOX1, LOC100379224, RPAP3, MAP3K15, TMEM69, TARBP2, NRDC, B9D1, MTFR1L, ADCY10, PLPP1, GMPR2, PIGP, APOO, LRRC28, TPRKB, ZNF45, ANTXR1, FAM120C, LINC00467, TIMM21,
UBE2T, PIGK, OAS3, MYL6B, MPZL1, ITPRIP, RRAGB, PRIMPOL, PCYOX1L, OPN3, C1orf226, LEPROTL1, ARPC3, SLC39A10, SYBU, TCTN3, C17orf58, CKS1B, NUSAP1, PKD2, THAP2, SNRPG, GOLGA1, GSTA4, MDH1,
DTWD1, WDR54, TUBA1B, TM9SF1, SNORD58B, RTTN, C22orf46P, CORT, ATG5, ULK2, EIF2AK2, SLC7A2, DPM3, NRIP1, C14orf119, PSMB5, FAM177A1, PIERCE2, NEDD8-MDP1, LOC100507316, STAT4, ABCC2, TRAPPC3, DAD1, NR4A2,
RABEPK, NEIL2, SLF1, LOC100293044, RARS1, DEPDC1, GPKOW, NTPCR, HECTD2, ENO1, TXNRD1, KRT10-AS1, ZFX, GAREM1, ACOT1, CIT, ASMTL, MEIOB, PCCA, ITSN1, SKP1, DICER1-AS1, RNF167, HYAL1, ARL3,
CTH, SMIM19, LOC100506844, RAP1B, JADE1, LCA5L, CFD, AK7, ALDH2, PDS5A, B4GALT4, RNF135, KMO, AVPI1, COX16, CDC50A, DYNC2I2, LOC399815, UBXN2A, DHX40, SLC61A1, TMEM106B, ROPN1L, MTHFD1, NAXE,
FAAHP1, ZNF544, EPB41L4A, ZNF222, MIR3936HG, IQCN, RWDD2B, HDDC2, C5orf34, DHRS7B, TYW3, TMEM116, NT5C1B-RDH14, FAM86JP, ORMDL2, LRRC49, OSGEPL1, IAH1, YWHAQ, TMEM106C, LOC100506411, ACOT13, DCST1, TIMM9, ARMH1,
MEIOC, TCAIM, KRTCAP2, ZMYM1, ZNF260, MT-TR, SYNJ2BP-COX16, CRIP1, DLGAP5, NCOA7, AGA, GPS2, DNAJC16, ARPIN-AP3S2, CD55, SARAF, VAMP3, DNAI4, C5, CEBPZOS, DUSP19, NEDD8, GAPDH, KCND1, EIF4G3,
YIPF1, PGM1, SRP14-DT, ATG14, H2BC12, POU6F1, TFPI, H6PD, FTSJ1, SAT1, SLIRP, DSTNP2, VPS37A, SARNP, NABP2, SPON2, NACA, PRDX3, HP1BP3, FBXO6, SNX24, TENT5A, ETAA1, GLB1L, NLRC4,
DNAJC14, ZNF180, FKBP2, INTS7, MTIF2, POMGNT1, FECH, GRAMD1B, ZNF615, MIS12, PTS, CSPG5, HCFC1R1, ZNF224, CTBS, CDC42, DLX4, TIMM17B, RIMKLA, RPL6, EIF3I, CPEB2, DOCK5, PEMT, GLIDR,
ANGPTL4, LINC02901, CNKSR3, FUNDC1, SS18, AGTRAP, MAP2K4, ACOT9, TAF1A-AS1, SAXO6, TMEM200B, EBP, DNTTIP2, GCLM, LANCL1, RYR1, FSTL3, C1RL, PEX39, LOC100506548, NPEPPS, HDAC6, BOLA1, NUDT7, TMEM9,
IFNAR2, EXOSC9, ATXN10, AP3S2, NENF, ANAPC4, ALG10B, CCDC159, ACBD5, LOC100506804, GSTZ1, TRAPPC4, IMPA2, SDSL, AP3S1, COQ6, TXNDC12, CNIH1, CDC25C, ATP6AP2, TOE1, PCM1, JAK1, LAGE3P1, PARP2,
BBS4, MSN, MTFR1, YIF1B, TSFM, ZNF225, FAM32A, ARRDC3, CCT4, HYAL3, HHIPL2, LARP4, BLVRB, ALG6, ZBTB8A, BRD8, SPTSSA, ZNF404, ACTR6, STOX1, KLHL5, KCNC4, CFAP96, AKR1C3, CDC27,
MIR497HG, DPY30, ZSWIM6, ZSCAN5B, RBMS2, UNC45A, CHMP5, KIF20A, ZNF594, FBXW8, IFT43, HEXIM1, CSRNP2, FBXO17, MRNIP, TCP10L, NDFIP1, SERINC5, GGACT, RBBP7, FAM227B, EXTL2, RPL13AP20, PFN4, ACAA2,
UXT-AS1, FAM161A, ICMT, SMIM15, TBC1D2, TMEM17, LRRC23, ISCA1, AKAP12, RWDD3, PAPPA, RABIF, ORC1, UBE2Q2, EIF4E, KIAA1191, IRF9, KIF13A, SNRPD1, MARCHF2, HYLS1, ZDHHC2, ZNF416, SMIM14, TMSB4X,
RDH14, LOC100506469, RPAIN, CFAP263, LCLAT1, RFC5, INO80C, DCAF6, DNM3, GGCX, MGST1, GNPNAT1, GGPS1, TSLIG1, BFSP1, RACGAP1, ATG4C, ATG16L1, REEP4, DNAL1, MIR1915HG, COX20, SLC23A1, CDK16, IFIT1,
PGD, RUSC1-AS1, AP1S3, SNF8, EHBP1, SEPTIN2, ZNF566, TDP2, TLR6, HPF1, PRC1-AS1, GLI1, RSPH9, TMEM42, FNBP1L, TNFRSF10C, DMAP1, LOC728752, ATP5MC1, ZNF264, TTC23L, KLHL27, RAB2B, ASAH1, USP27X-DT,
MLH1, EEIG2, CUEDC2, JUND, TFCP2, HGSNAT, LAMTOR5, VESTAR, NKIRAS1, ARLN, SLC12A2-DT, COA6, GNE, RBIS, HMGCL, KCTD9, LINC01547, GINS4, TMEM35B, S100A6, LITAF, STX8, ZNF28, HSD17B6, ATL1,
SNHG3, MRTO4, MIR4707, ZNF638, ZFP30, MTPAP, RER1, H2BC8, PA2G4, TGFB2, SNRPD2, PHACTR4, SUOX, NGRN, ATP9B, GPR137C, AKR1A1, BACC1, STMN1, ZMPSTE24, GLOD4, H2BC21, NUBPL, ACBD4, ZNF419,
SLC26A2, COXFA4L3, DAPK1, MRPS23, CGRRF1, SLC6A16, SLC11A2, CDCA2, ERCC6L2-AS1, IER5L, FOXN3-AS1, ZNRF3, DUOX1, MRPL27, SKA1, HEXIM2, DUS2, H2AC6, RSPH3, PRICKLE4, ACADVL, METTL2A, MAPKAPK5, COMMD1, ARID2,
UBASH3B, MMD, B4GALT1, EMC6, ATP5PO, PPM1M, LLPH, GOLM2, IFIT5, ARSK, B9D2, ERLEC1, LINC01011, CITED2, RNY5, GABARAP, CLMP, ERI1, ACOT2, TMED7, FADS1, CNOT2, PTPRJ, ZNF83, ZSWIM5,
TTC27, CCDC18, GTF2H5, KNSTRN, CELF5, NR3C1, C1orf174, LOC100506207, NIF3L1, ERVK3-1, FANCL, UROD, TMEM45A, LOC100652758, PSMB2, EIF2S3, LOC100505666, TIMM17A, RPL22, ZP3, KIF2C, ABHD3, SRP19, ERBIN, GULP1,
PTGES, KCMF1, C19orf33, ZNF223, OSMR, DYNC2LI1, ANXA4, SLC38A2, SSU72, BABAM2, DCST2, GNG12, MRPL22, PSMC5, TOR1B, TTC33, MTA3, FDPS, RPA2, OAS2, PIGB, RNF215, ZNF585A, NPIPA2, NDUFB4,
AMZ2, MID1, METTL3, ICMT-DT, CPEB4, BTF3L4, THSD4, PPP2R2A, TNKS2-DT, GLT8D1, CRTC3, CCDC77, MT-TW, JPH3, DNAJC17, AK8, PIH1D1, SDHAF4, NME7, CATIP, CELA2B, NPIPA3, LYRM2, SPIDR, CENPN,
SMIM7, CFAP58, CTHRC1, RBM7, GPN1, NOSIP, CISD2, MRPL46, ZNF134, AKAP13, CP, FAM114A1, PSME2, ODF2L, MESP1, AMIGO2, MTX1, PRAF2, CCNO, BCYRN1, C1GALT1C1, SPATA20, ZNF300, PFKFB3, RFC4,
CD46, UBXN8, DIPK1A, USP6, SNRPE, DHRS4, LOC100132215, EIF1B-AS1, AOC3, PYM1, ZNF480, SYNJ2BP, SYNGR3, FOXJ3, LIPH, ZNF396, RPL38, PRPF40B, AHI1, C18orf54, DDX23, ZNF546, MMP24, PBX1, RHCE,
SAR1B, KRABD2, TKT, NUDT6, NGDN, CNOT8, ACAD10, ANKRD52, CXADR, S100PBP, SLC12A2, MRPL40, ERG28, KDM4D, PQBP1, MUC3B, SETD9, SH3BGR, ARPIN, RRM2, C11orf71, BAG4, TRAPPC8, GOLM1, SDHB,
NDUFA2, SCRN2, MT-TH, ZMYND12, OIP5-AS1, CATSPERE, EIF2D, EMP3, NID2, RAD9B, ALDH7A1, DMC1, EPHX1, KPNA6, ZNF302, CNIH4, RMC1, H2AC20, LOC100129034, PPIH, BORCS7, ALDH3B1, LOC100128288, LOC100507250, TMEM64,
LSM10, DRAM2, SMOX, DHRSX, MDFIC, PIGN, MED31, HKDC1, TBC1D9, BMP6, IFTAP, ERICH6, GRAMD1A, TRIM7, ARSG, STXBP3, SYMPK, RPL13A, CPT2, ASPH, MTMR12

Low expression (548):
ZNF785, CHD4, DGKZ, WDFY2, IRAG1, AMBRA1, LNX2, LOC100127974, LOC100506562, GMEB2, MOB2, CARS1, PHRF1, ZNF408, TOLLIP, UCHL3, IPO5, TOP1P1, ARFIP2, NUP98, ABCB9, ATAT1, CHRNA10, RBAK-RBAKDN, LOC652276,
ATG13, FAT2, ARFGAP2, DEAF1, SNORD15B, LOC100270804, TJP2, PTPN1, SNORD14A, TIMM10B, WIPI2, SNORA5A, MRPL4, CYB5D1, CLEC16A, RRP7BP, LOC220729, ARHGEF7, SNORA71B, USP30-AS1, PISD, RPL19P12, DENND4A, SLC13A4, OSBPL2,
SERHL2, CARNS1, ZMYM2, DIDO1, PDPK1, PSPC1, ARFRP1, SNORA17B, MIR1227, KCTD5, ARAP1-AS2, COG3, ANKRD13A, LINC00852, GATD1, ARAP1, GOLPH3L, KTI12, DPH3P1, SNORD89, NELFCD, LINC01003, MPHOSPH8, PAN3, C21orf91-OT1,
TUBGCP3, PROSER1, CPNE1, YWHAH-AS1, AMDHD2, SLC71A3P, HARBI1, SAT2, DCTN1-AS1, MTURN, LIMK2, PABPC1L, USP47, LOC729603, PCSK7, COL9A3, TTLL11, SMG5, XPO6, BAHD1, CRACR2B, LRCH1, ITFG2, FNDC5, BRD9,
LSM12, CTR9, ARHGAP1, IDH3G, XAB2, CDCA7L, DCUN1D2, SYNCRIP, ETV3L, GOSR2, HIRA, TSSC4, ZNRF2P2, DNAJC5, NAP1L4, LOC100508782, DPY19L2P3, SPCS2, MIR4442, CNPPD1, FHIP1B, SLC7A5P2, EBLN2, ZHX3, ZSCAN25,
MIR671, SDHAP1, DBNL, PHKG1, PLB1, RPS6KB2, DCTN5, POLM, LTB, ZMAT3, ING1, PAN3-AS1, MTG2, PLAGL2, PLEKHJ1, MBNL3, MIR943, SNORA53, SLC25A22, C19orf25, LOC100505870, KLF9, CKAP5, SPATA2, RARA,
ZDHHC20, HDAC10, RALY, JRK, PRR4, LRRC70, CCDC13, LEMD3, TAF10, PTDSS2, ZGPAT, USF3, SMARCA4, POM121, SRF, TMEM80, PIK3IP1, GNB1L, CRY2, NOS3, RRP8, AOX2P, PARGP1, TBC1D24, WWP2,
KMT5A, UCKL1, AP5Z1, RPUSD1, RNF40, SLC41A3, STK40, CARMIL2, BORA, AVL9, SCARF1, TMEM9B, GBA2, TTLL12, TGIF2, SCARNA27, FER1L4, POM121C, SERPINE3, ZNF275, UBOX5, THSD1P1, TYW1, ATXN7L3, GET4,
NNAT, ADORA2A-AS1, BAK1, EOLA2, MPC1, MIR4687, BET1L, KPNA3, AP1B1, NNT-AS1, SLC7A1, ENOX2, RHOG, TMEM198, NUDCD3, MISFA, PRDM10-DT, TBC1D2B, CHPF2, TPCN2, MROH1, SLC13A3, EIF4G2, FLACC1, TCFL5,
ASIP, CORO7, MYO1H, TRPC4AP, CCT6A2P, FBXL12, HNRNPUL2, CSTPP1, AKAP11, IGHMBP2, AIFM3, CUL4A, ABCC10, TAF4, UCKL1-AS1, GTF2H1, OPA1, ING3, PPP1R27, VTI1A, SAAL1, MIR1281, C2CD2L, TPP2, SEC24B-AS1,
RIPOR3, OBI1, TEKT4P2, HELZ, BRAF, PLXNA3, CLDN20, E2F4, LOC729737, SNORA8, USP4, FIS1, SNORA57, SMG1P3, PPIF, ZNF670-ZNF695, CIART, ORMDL3, LSM14B, CFAP251, MYCBP2, CACTIN-AS1, THSD1, UPF3A, COPB1,
SNORD119, CHAMP1, KDM6B, FBXL14, PIAS1, ANKRD27, ZNF516, STK11IP, JAZF1, ZC3H13, MIR1306, LRRC24, ZNRD2, RPS6KA2, PNPLA7, FAM133B, LOC642361, ETV3, FRMD8, OSBPL7, PNPLA2, ZMIZ2, PIM3, SNORA69, LOC100506499,
ZNF433, CDK8, NCOA6, STAP2, KLHDC4, TECPR1, ENKD1, KEAP1, UBN1, HNRNPUL2-BSCL2, STK24, PIK3C2A, ANKRD10-IT1, ANKDD1A, BLCAP, IRF7, VPS37C, GCNA, NPIPB3, MNMIP1, COG6, RXRB, NAXD, ZNF664-FAM101A, NFKBIE,
SNORD63, USPL1, TSNARE1, SMG1P5, GSTM1, CHID1, DIS3, BIVM-ERCC5, LOC441242, MIR4453, EOLA1, USP30, ZNF324, SCAMP2, SNORA10, LRRC56, SLC12A9, FAAP100, TELO2, WEE1, CRYBB2P1, LRRC14, DUSP7, C11orf58, RNF6,
LOC646214, MIR3610, MSS51, CYLD, ZNF195, SNORD50A, LINC00957, CRPPA, FBXO31, INTS5, CABLES2, CNIH2, LOC100652894, GFI1, TAF1, PPIP5K1, TMEM222, VAPB, SART1, EIF3F, TMEM225B, GSTM2, SNORA60, LOC100131262, MIR4690,
PMS2P3, NAPA, EHD4, SPTY2D1, MTMR1, FKBP1A-SDCBP2, MRGBP, VPS9D1-AS1, MIR548AA1, SNORA9, ZNF500, RELT, PIK3R1, HSP90AB2P, GCC1, SH3PXD2A, ACSS1, DNAH2, TMEM185A, ATG2A, GTF2F2, ERCC5, KBTBD8, STXBP5-AS1, LOC100286925,
CEMP1, HRAS, SELENOH, SNORA32, DRC4, ABT1, STX16, LOC100291105, ZNF263, ZDHHC13, CYP27A1, ZNF213, EEA1, EPC2, GAK, PPM1L, GPALPP1, LOC100133039, MIR4800, VPS37B, SNORD51, IL17D, CITED1, TNFRSF6B, LOC344967,
NAAA, DLEU2, BRPF1, BRD1, SMPD5, LINC00265, GRID2IP, GTPBP1, SNORA23, CAGE1, XPO4, TUBB1, MIR4315-2, ZBTB18, TMEM266, MXD1, DNAH11, PKNOX1, MFSD2A, STK11, PNCK, EME2, CSNK1G2, HERC1, CARS2,
SCAF8, NSMF, KLF12, LRCH4, ST7-OT4, UPF1, PAK2, MIR17HG, GARS1, LOC100505564, HIPK2, ABHD17A, INAFM2, EVA1B, SNORD12C, ZNF827, PEDS1, LINC01311, TSC22D4, KLHL36, NUDT4, URAHP, LOC283922, SNX12, TFDP1,
GID8, FOXP4, AGGF1, ZNF707, SMG1P1, NUDT16L1, TSC22D1-AS1, TREX2, RAD51D, ALG11, GPT2, BCAM, TBC1D10B, SNORD67, SSH1, SND1, DHX58, RTEL1-TNFRSF6B, LINC00652, KDM2A, DOP1A, ZNF451, LOC100128164, TEF, PPP6R2,
KCTD10, YKT6, LOC100132287, NEURL2, POLR2J4, COLQ, LOC100652897, EPS8L1, MAD1L1, LINC01004, N4BP2L2-IT2, MIR922, STIMATE-MUSTN1, LOC100129917, CNTNAP1, APBA3, HERC2, CDK13, TAMALIN, NME9, SH3BP2, NLE1, MIR4641, ZNF800, CCDC93,
CSK, RTEL1, PDS5B, CRYL1, CRAMP1, MIR106B, HMOX2, KMT2C, GATAD2A, C2, CXXC5, PRKCD, PRPF6, MICU2, SEC24C, FREY1, SLC7A6OS, ZNF335, DGLUCY, ZNF513, GLYR1, ILK, LOC642846

Gene list: NCI-H1355
